HP_ABNORMALITY_OF_SKULL_OSSIFICATION
Homo sapiens, MSigDB 2026.2.Hs, Human Phenotype Ontology

Abnormality of skull ossification. An abnormality of the process of ossification of the skull. [https://orcid.org/0000-0002-0736-9199]

Exact source: HP:0002703

Members (46):
- ALG9 (ALG9 alpha-1,2-mannosyltransferase)
- ALPL (alkaline phosphatase, biomineralization associated)
- ALX4 (ALX homeobox 4)
- ANTXR1 (ANTXR cell adhesion molecule 1)
- BMPER (BMP binding endothelial regulator)
- BORCS5 (BLOC-1 related complex subunit 5)
- CHUK (component of inhibitor of nuclear factor kappa B kinase complex)
- COL1A1 (collagen type I alpha 1 chain)
- COL1A2 (collagen type I alpha 2 chain)
- COL2A1 (collagen type II alpha 1 chain)
- CREB3L1 (cAMP responsive element binding protein 3 like 1)
- CRTAP (cartilage associated protein)
- CSF1R (colony stimulating factor 1 receptor)
- EXT2 (exostosin glycosyltransferase 2)
- FAM111A (FAM111 trypsin like peptidase A)
- FGFR2 (fibroblast growth factor receptor 2)
- FIG4 (FIG4 phosphoinositide 5-phosphatase)
- HDAC6 (histone deacetylase 6)
- HGSNAT (heparan-alpha-glucosaminide N-acetyltransferase)
- HHAT (hedgehog acyltransferase)
- IFT43 (intraflagellar transport 43)
- INTU (inturned planar cell polarity protein)
- LAMA5 (laminin subunit alpha 5)
- LBR (lamin B receptor)
- LMNA (lamin A/C)
- NAGLU (N-acetyl-alpha-glucosaminidase)
- NOTCH2 (notch receptor 2)
- P3H1 (prolyl 3-hydroxylase 1)
- PHF21A (PHD finger protein 21A)
- PPIB (peptidylprolyl isomerase B)
- PPP3CA (protein phosphatase 3 catalytic subunit alpha)
- RBL2 (RB transcriptional corepressor like 2)
- RUNX2 (RUNX family transcription factor 2)
- SEC23A (SEC23 homolog A, COPII component)
- SERPINH1 (serpin family H member 1)
- SGSH (N-sulfoglucosamine sulfohydrolase)
- SLC25A19 (solute carrier family 25 member 19)
- SLC25A24 (solute carrier family 25 member 24)
- TAPT1 (transmembrane anterior posterior transformation 1)
- TBCE (tubulin folding cofactor E)
- TRIP11 (thyroid hormone receptor interactor 11)
- TXNDC15 (thioredoxin domain containing 15)
- VAC14 (VAC14 component of PIKFYVE complex)
- VCP (valosin containing protein)
- WNT7A (Wnt family member 7A)
- ZMPSTE24 (zinc metallopeptidase STE24)
